# Golgi-associated retrograde protein complex ii (GARPII)

Organism: Drosophila melanogaster
Source: FlyBase gene groups

Members (4):
Vps50, Vps51, Vps52, Vps53

Identifier: FBgg0000472
Parent terms: subgroup of Golgi-associated retrograde protein complex (GARP)
